positive regulation of amino acid biosynthetic process
Pseudomonas aeruginosa PAO1, Gene Ontology annotations

Any process that activates or increases the frequency, rate or extent of cellular amino acid biosynthetic process.

Identifier: GO:2000284
Synonyms: positive regulation of amino acid anabolism; positive regulation of amino acid biosynthesis; positive regulation of amino acid formation; positive regulation of amino acid synthesis; positive regulation of cellular amino acid biosynthetic process
Parent terms: is a positive regulation of biosynthetic process; is a positive regulation of amino acid metabolic process; is a regulation of amino acid biosynthetic process
Regulates: positively regulates amino acid biosynthetic process
Aspect: biological process
Evidence codes: IMP mutant phenotype

Genes annotated directly (2):
- mmsR (transcriptional regulator MmsR): involved in, IMP PMID:1339433
- trpI (HTH-type transcriptional regulator TrpI): involved in, IMP PMID:1904858
